# neuronal cell body

Organism: Gallus gallus
Source: Gene Ontology annotations
Aspect: cellular component
Evidence codes: IBA biological aspect of ancestor; IDA direct assay; IEA electronic annotation; ISS sequence or structural similarity

The portion of a neuron that includes the nucleus, but excludes cell projections such as axons and dendrites.

Genes annotated directly (9):
- GABRD (gamma-aminobutyric acid type A receptor delta subunit): part of, IEA
- HCRT (hypocretin neuropeptide precursor): located in, IDA (part of paraventricular nucleus of hypothalamus) PMID:23548597
- HSPD1 (heat shock protein family D (Hsp60) member 1): located in, IDA (part of retinal ganglion cell) PMID:9786217
- KCNQ1 (potassium voltage-gated channel subfamily Q member 1): is active in, IEA
- SLC1A1 (solute carrier family 1 member 1): is active in, IEA | located in, IEA
- SLC24A1 (solute carrier family 24 member 1): located in, IDA (part of retinal rod cell; part of outer nuclear layer of retina) PMID:10662833
- STMN2 (stathmin 2): located in, ISS; IEA
- TGFB2 (transforming growth factor beta 2): located in, IEA; ISS
- VPS13A (vacuolar protein sorting 13 homolog A): is active in, IEA

Genes annotated directly: located in, IEA (69):
- INPP5F (inositol polyphosphate-5-phosphatase F)
- DSCAM (DS cell adhesion molecule)
- CIB1 (calcium and integrin binding family member 1)
- SLC22A3 (solute carrier family 22 member 3)
- ATP7A (ATPase, Cu++ transporting, alpha polypeptide)
- ELOVL5 (ELOVL fatty acid elongase 5)
- RTN1 (reticulon 1)
- PSEN1 (presenilin 1)
- DNER (delta/notch like EGF repeat containing)
- ZPR1 (ZPR1 zinc finger)
- PURA (purine rich element binding protein A)
- S100B (S100 calcium binding protein B)
- FZD3 (frizzled class receptor 3)
- DENND1A (DENN domain containing 1A)
- TBX21 (T-box transcription factor 21)
- ALCAM (activated leukocyte cell adhesion molecule)
- SPTBN2 (spectrin beta, non-erythrocytic 2)
- CNTN2 (contactin 2)
- SLC4A10 (solute carrier family 4 member 10)
- SKOR1 (SKI family transcriptional corepressor 1)
- MUL1 (mitochondrial E3 ubiquitin protein ligase 1)
- PI4K2A (phosphatidylinositol 4-kinase type 2 alpha)
- TMPRSS3 (transmembrane serine protease 3)
- SLC1A3 (solute carrier family 1 member 3)
- EPHB2 (EPH receptor B2)
- TANC1 (tetratricopeptide repeat, ankyrin repeat and coiled-coil containing 1)
- IL6ST (interleukin 6 signal transducer)
- CNNM1 (cyclin and CBS domain divalent metal cation transport mediator 1)
- HDAC1 (histone deacetylase 1)
- MAP2 (microtubule associated protein 2)
- VPS35 (VPS35 retromer complex component)
- ASCL1 (achaete-scute family bHLH transcription factor 1)
- PMM1 (phosphomannomutase 1)
- HSP90AB1 (heat shock protein 90 alpha family class B member 1)
- RAB17 (RAB17, member RAS oncogene family)
- PMM2 (phosphomannomutase 2)
- DAB2IP (DAB2 interacting protein)
- FBXO31 (F-box protein 31)
- SYT4 (synaptotagmin 4)
- TTBK1 (tau tubulin kinase 1)
- GNA12 (G protein subunit alpha 12)
- PICALM (phosphatidylinositol binding clathrin assembly protein)
- RIN3 (Ras and Rab interactor 3)
- PRKAA2 (protein kinase AMP-activated catalytic subunit alpha 2)
- CDC42 (cell division cycle 42)
- ENO2 (enolase 2)
- GRIN3B (glutamate ionotropic receptor NMDA type subunit 3B)
- MYO6 (myosin VI)
- FRMD7 (FERM domain containing 7)
- GRIN3A (glutamate ionotropic receptor NMDA type subunit 3A)
- ZNF804A (zinc finger protein 804A)
- ATP13A2 (ATPase 13A2)
- MYO10 (myosin X)
- LRRK2 (leucine rich repeat kinase 2)
- GLRA1 (glycine receptor alpha 1)
- A0A8V0ZKV7
- TNN (tenascin N)
- UPF3B (UPF3B regulator of nonsense mediated mRNA decay)
- AGFG1 (ArfGAP with FG repeats 1)
- DFNB59 (deafness, autosomal recessive 59)
- P2RX7 (purinergic receptor P2X 7)
- MYH10 (myosin, heavy chain 10, non-muscle)
- TUBB3 (tubulin, beta 3 class III)
- ZC4H2 (zinc finger C4H2-type containing)
- SLC6A1 (solute carrier family 6 member 1)
- CYP17A1 (cytochrome P450 family 17 subfamily A member 1)
- ATXN10 (ataxin 10)
- APOB (apolipoprotein B)
- SRR (serine racemase)

Genes annotated directly: is active in, IBA (42):
- PALLD (palladin, cytoskeletal associated protein)
- SNCB (synuclein beta)
- STAU2 (staufen double-stranded RNA binding protein 2)
- PDE1A (phosphodiesterase 1A)
- LOC770026 (OX-2 membrane glycoprotein-like)
- BRINP2 (BMP/retinoic acid inducible neural specific 2)
- STRN (striatin)
- MBP (myelin basic protein)
- KCNB2 (potassium voltage-gated channel subfamily B member 2)
- MDGA1 (MAM domain containing glycosylphosphatidylinositol anchor 1)
- BRINP3 (BMP/retinoic acid inducible neural specific 3)
- HMCN1 (hemicentin 1)
- SARM1 (sterile alpha and TIR motif containing 1)
- PNOC (prepronociceptin)
- SORBS2 (sorbin and SH3 domain containing 2)
- KCNN2 (potassium calcium-activated channel subfamily N member 2)
- GPM6A (glycoprotein M6A)
- PDYN (prodynorphin)
- SRD5A2 (steroid 5 alpha-reductase 2)
- HSP90AA1 (heat shock protein 90 alpha family class A member 1)
- A0A8V0ZHM1
- PTK7 (protein tyrosine kinase 7 (inactive))
- CACNA1E (calcium voltage-gated channel subunit alpha1 E)
- CARTPT (CART prepropeptide)
- CNTF (ciliary neurotrophic factor)
- LOC121110414 (corticoliberin-like)
- NRSN2 (neurensin 2)
- CD200L (CD200 molecule-like)
- PPP1R1B (protein phosphatase 1 regulatory inhibitor subunit 1B)
- LOC107050335 (microtubule-associated serine/threonine-protein kinase 1-like)
- ROBO1 (roundabout guidance receptor 1)
- PENK (proenkephalin)
- KNDC1 (kinase non-catalytic C-lobe domain containing 1)
- STAU1 (staufen double-stranded RNA binding protein 1)
- KCNN1 (potassium calcium-activated channel subfamily N member 1)
- BRINP1 (BMP/retinoic acid inducible neural specific 1)
- MAP1S (microtubule associated protein 1S)
- PDE1B (phosphodiesterase 1B)
- CHRNA7 (cholinergic receptor nicotinic alpha 7 subunit)
- KCNN3 (potassium calcium-activated channel subfamily N member 3)
- NAPEPLD (N-acyl phosphatidylethanolamine phospholipase D)
- LOC100859819 (cocaine- and amphetamine-regulated transcript protein-like)

Genes annotated directly: is active in, IBA | located in, IEA (15):
- CD200 (CD200 molecule)
- COBL (cordon-bleu WH2 repeat protein)
- ERMN (ermin)
- GAL (galanin and GMAP prepropeptide)
- KCNA1 (potassium voltage-gated channel subfamily A member 1)
- KCND2 (potassium voltage-gated channel subfamily D member 2)
- KLHL1 (kelch like family member 1)
- KLHL14 (kelch like family member 14)
- MAP1A (microtubule associated protein 1A)
- MAP1B (microtubule associated protein 1B)
- SEZ6 (seizure related 6 homolog)
- SEZ6L (seizure related 6 homolog like)
- SLC12A2 (solute carrier family 12 member 2)
- SLC12A5 (solute carrier family 12 (potassium/chloride transporter), member 5)
- SNCG (synuclein gamma)

Genes annotated directly: located in, ISS (4):
NCDN OLFM1 RACK1 SERPINI1

Further genes annotated to more specific terms (56):
- A0A8V0YC00
- ADCYAP1 (adenylate cyclase activating polypeptide 1)
- APP (amyloid beta precursor protein)
- ASTN2 (astrotactin 2)
- ATOH7 (atonal bHLH transcription factor 7)
- C9orf72 (C9orf72-SMCR8 complex subunit homolog)
- CACNA1C (calcium voltage-gated channel subunit alpha1 C)
- CADM2 (cell adhesion molecule 2)
- CDK5R1 (cyclin dependent kinase 5 regulatory subunit 1)
- CHRNB2 (cholinergic receptor nicotinic beta 2 subunit)
- CPLX1 (complexin 1)
- CPLX2 (complexin 2)
- DBNL (drebrin like)
- DHX36 (DEAH-box helicase 36)
- DIP2B (disco interacting protein 2 homolog B)
- ELAVL4 (ELAV like RNA binding protein 4)
- FLRT1 (fibronectin leucine rich transmembrane protein 1)
- FMR1 (Fragile X messenger ribonucleoprotein 1)
- FYN (FYN proto-oncogene, Src family tyrosine kinase)
- G3BP1 (G3BP stress granule assembly factor 1)
- GIGYF2 (GRB10 interacting GYF protein 2)
- GNRH1 (gonadotropin releasing hormone 1)
- HSPA2 (heat shock protein family A (Hsp70) member 2)
- KCNB1 (potassium voltage-gated channel subfamily B member 1)
- KCNC1 (potassium voltage-gated channel subfamily C member 1)
- KCNC2 (potassium voltage-gated channel subfamily C member 2)
- KCNC4 (potassium voltage-gated channel, Shaw-related subfamily, member 4)
- KCNK7 (potassium two pore domain channel subfamily K member 7)
- KLHL24 (kelch like family member 24)
- MYO1D (myosin ID)
- NAV2 (neuron navigator 2)
- NEURL1 (neuralized E3 ubiquitin protein ligase 1)
- NGFR (nerve growth factor receptor)
- OPN5 (opsin 5)
- PRKCZ (protein kinase C zeta)
- PTPRD (protein tyrosine phosphatase, receptor type D)
- PTPRS (protein tyrosine phosphatase, receptor type S)
- RGS8 (regulator of G-protein signaling 8)
- RTN4R (reticulon 4 receptor)
- RTN4RL1 (reticulon 4 receptor like 1)
- RTN4RL2 (reticulon 4 receptor like 2)
- SCN1B (sodium voltage-gated channel beta subunit 1)
- SHTN1 (shootin 1)
- SIRT2 (sirtuin 2)
- SLC2A14 (solute carrier family 2 member 14)
- SLC4A8 (solute carrier family 4 member 8)
- SLC5A7 (solute carrier family 5 member 7)
- SLC6A2 (solute carrier family 6 member 2)
- SMN (survival of motor neuron)
- SYAP1 (synapse associated protein 1)
- TH (tyrosine hydroxylase)
- THL (tyrosine hydroxylase)
- TMPRSS11D (transmembrane protease, serine 11D)
- TOP1 (DNA topoisomerase I)
- TPX2 (TPX2, microtubule nucleation factor)
- UBXN2A (UBX domain protein 2A)

Identifier: GO:0043025
Synonyms: neuron cell body; neuronal cell soma
Parent terms: is a cell body; part of somatodendritic compartment
Child terms with annotated genes: neuronal cell body membrane (9); axon hillock (3); perikaryon (60)
